Organism: Mus musculus
Source: miEAA, NPInter precursor

microRNAs (1):
mmu-mir-1983

microRNA set: 2610507I01Rik
